Set: MP:0000808 abnormal hippocampus development
Species: Mus musculus
Database: Enrichr library MGI Mammalian Phenotype 2017
Set type: genes associated with a phenotype

Genes (19):
Arx, Chd7, Chn2, Id4, Lef1, Lhx5, Lmx1a, Mbd1, Mdk, Neurod1, Nfib, Nr4a3, Psen1, Ptpn6, Sema3f, Tlr3, Zbtb20, Zfp521, Zic5
